Organism: Homo sapiens
Source: Harmonizome dataset TargetScan Predicted Nonconserved microRNA Targets
Set type: microRNA
Association: target gene-microRNA associations predicted using nonconserved miRNA seed sequences
Measurement: association by computational motif search

Genes (93):
- GNB1 (G protein subunit beta 1)
- PTPRC (protein tyrosine phosphatase receptor type C)
- CES2 (carboxylesterase 2)
- LRRC8A (leucine rich repeat containing 8 VRAC subunit A)
- ZFPM2 (zinc finger protein, FOG family member 2)
- ADO (2-aminoethanethiol dioxygenase)
- LOC100505549
- APLN (apelin)
- HPSE (heparanase)
- SLC30A9 (solute carrier family 30 member 9)
- CRACD (capping protein inhibiting regulator of actin dynamics)
- CCDC180 (coiled-coil domain containing 180)
- DGAT1 (diacylglycerol O-acyltransferase 1)
- ACO2 (aconitase 2)
- AARS1 (alanyl-tRNA synthetase 1)
- PLTP (phospholipid transfer protein)
- STRA6 (signaling receptor and transporter of retinol STRA6)
- PCSK6 (proprotein convertase subtilisin/kexin type 6)
- SGSH (N-sulfoglucosamine sulfohydrolase)
- EPCIP (exosomal polycystin 1 interacting protein)
- GPBAR1 (G protein-coupled bile acid receptor 1)
- ZBED3 (zinc finger BED-type containing 3)
- SLA (Src like adaptor)
- ADGRA2 (adhesion G protein-coupled receptor A2)
- NRN1 (neuritin 1)
- ZNF512B (zinc finger protein 512B)
- TGFBRAP1 (transforming growth factor beta receptor associated protein 1)
- MTUS1 (microtubule associated scaffold protein 1)
- CDC25A (cell division cycle 25A)
- CLUH (CLUH binding protein of NUMT mRNA)
- TNPO2 (transportin 2)
- SUSD1 (sushi domain containing 1)
- TNK2 (tyrosine kinase non receptor 2)
- GRK3 (G protein-coupled receptor kinase 3)
- FAM169BP (family with sequence similarity 169 member B, pseudogene)
- ZNF740 (zinc finger protein 740)
- APCDD1 (APC down-regulated 1)
- AGRN (agrin)
- SLC68A1 (solute carrier family 68 member 1)
- HIVEP3 (HIVEP zinc finger 3)
- N4BP3 (NEDD4 binding protein 3)
- CLIC5 (CLIC family member 5)
- BCL2L1 (BCL2 like 1)
- RNASEH2B (ribonuclease H2 subunit B)
- AKAP17A (A-kinase anchoring protein 17A)
- DESI2 (desumoylating isopeptidase 2)
- TMEM80 (transmembrane protein 80)
- SIRPA (signal regulatory protein alpha)
- ELN (elastin)
- PLEKHB1 (pleckstrin homology domain containing B1)
- PDGFB (platelet derived growth factor subunit B)
- DENND1A (DENN domain containing 1A)
- PODXL (podocalyxin like)
- USB1 (U6 snRNA biogenesis phosphodiesterase 1)
- POMT2 (protein O-mannosyltransferase 2)
- NFATC2IP (nuclear factor of activated T cells 2 interacting protein)
- CAMK2B (calcium/calmodulin dependent protein kinase II beta)
- ZBTB46 (zinc finger and BTB domain containing 46)
- DCSTAMP (dendrocyte expressed seven transmembrane protein)
- THBD (thrombomodulin)
- RABGEF1 (RAB guanine nucleotide exchange factor 1)
- RP2 (RP2 activator of ARL3 GTPase)
- SLC30A7 (solute carrier family 30 member 7)
- SH3GL1 (SH3 domain containing GRB2 like 1, endophilin A2)
- UCK1 (uridine-cytidine kinase 1)
- PLXNA3 (plexin A3)
- TLE1 (TLE family member 1, transcriptional corepressor)
- AKR1C3 (aldo-keto reductase family 1 member C3)
- ENC1 (ectodermal-neural cortex 1)
- CYB561A3 (cytochrome b561 family member A3)
- KNOP1 (lysine rich nucleolar protein 1)
- MAGEA5P (MAGE family member A5, pseudogene)
- TMC8 (transmembrane channel like 8)
- HAND2 (heart and neural crest derivatives expressed 2)
- LOC100533997 (MAGEA10-MAGEA5 readthrough)
- BEND7 (BEN domain containing 7)
- ADPRHL1 (ADP-ribosylhydrolase like 1)
- B4GALNT1 (beta-1,4-N-acetyl-galactosaminyltransferase 1)
- PRKCB (protein kinase C beta)
- PCDH10 (protocadherin 10)
- TMEM184A (transmembrane protein 184A)
- ADAM22 (ADAM metallopeptidase domain 22)
- TDRD1 (tudor domain containing 1)
- NEURL1B (neuralized E3 ubiquitin protein ligase 1B)
- NOL9 (nucleolar protein 9)
- POPDC2 (popeye domain cAMP effector 2)
- DAPP1 (dual adaptor of phosphotyrosine and 3-phosphoinositides 1)
- TARBP2 (TARBP2 subunit of RISC loading complex)
- PRICKLE2 (prickle planar cell polarity protein 2)
- S100A7A (S100 calcium binding protein A7A)
- TMEM150C (transmembrane protein 150C)
- EPB41L5 (erythrocyte membrane protein band 4.1 like 5)
- IGF1R (insulin like growth factor 1 receptor)

Gene list: hsa-miR-184
Link: http://www.targetscan.org/cgi-bin/targetscan/vert_70/targetscan.cgi?mirg=hsa-miR-184
